PD129499
Homo sapiens, Probes & Drugs

Targets (5):
- HTR3A (5-hydroxytryptamine receptor 3A): biochemical pActivity 8.3
- HTR3B (5-hydroxytryptamine receptor 3B): biochemical pActivity 8.3
- HTR3C (5-hydroxytryptamine receptor 3C): biochemical pActivity 8.3
- HTR3D (5-hydroxytryptamine receptor 3D): biochemical pActivity 8.3
- HTR3E (5-hydroxytryptamine receptor 3E): biochemical pActivity 8.3
